# SNU739

Organism: Homo sapiens
Source: Harmonizome dataset DepMap CRISPR Gene Dependency
Set type: cell line
Association: gene-cell line associations by sensitivity of cell line to gene knockdown
Measurement: relative cell proliferation

Hepatocellular Carcinoma cell line (Cancer Dependency Map)

Genes (294):
TWIST1, UCP3, GARRE1, FUT8, KDELR2, GRAMD1A, SEMA4C, TULP4, PDGFRB, ANKAR, TTC9B, ZDHHC24, B3GNT1, PCDH18, CLEC2L, GARIN1B, AKNA, ING2, CA1, SUCO, FGFR2, FMNL3, CABP1, REG1B, WRN,
NANOGNB, ING1, CTSF, CLIP1, WRAP53, RASSF6, GMFG, JMJD4, IHO1, ITGA5, TNR, RPL3L, FGF4, PCYOX1, MON2, TAPT1, OR2L13, OR14C36, SNX20, QKI, PDGFRA, DIPK2A, FBXO34, PAK4, MOGAT2,
FBXO17, MARCHF6, BCL2L2, RER1, PEPD, PXDNL, TCF15, SLC7A9, PCNT, ACMSD, ATP9A, C2orf42, VKORC1L1, AMT, LGALS7, PHETA1, SNAI1, FXYD3, SLC5A11, ZNF707, OR52J3, OCRL, CYTL1, ENAH, ATP13A1,
SLC7A10, OGFOD2, IGFLR1, SYNGR3, DOLPP1, KDM4A, PIGQ, WIZ, LMNB1, PHLDB2, ZBTB2, IFI27L2, PDIA3, RAB8A, ZYX, GM2A, ACBD3, SPCS1, CDH13, GTF3C6, LRRC3C, FYTTD1, POTEE, UPK1A, TMEM8B,
TSPAN9, ARPC5, SLMAP, CRYBB2, DPH5, SOS2, OTUD6B, SPECC1L, CELF4, SPMAP1, MLLT6, SCCPDH, GAPDHS, MYO9A, MCOLN2, NDST1, PKD2, FRS2, PGC, CNIH2, PKP1, ERCC6L, TRAM2, PLEKHG1, TLNRD1,
ABCG2, DNAAF5, EXT1, FRMD4A, ADGRG2, OXSM, ACSM4, ZNF653, TPP1, CNPY2, AQP1, ALG8, KMT2B, ALG6, STAP1, LY6E, CPAP, KRT2, KDSR, EVA1A, FAM168A, CCDC87, ATXN7L3, CHP1, BAAT,
KAT2A, NAF1, ATP4A, GLCE, ADAT2, DLX2, IFNL3, RNH1, GAL3ST1, SLC35B2, ACSS2, ALG5, TMEM184B, LRRC4, IER3IP1, CFAP100, VEGFD, NKTR, ANKRD52, ESAM, PARN, ARHGEF17, STEAP1, XYLT2, ZSWIM8,
RIMS3, AP1M1, IFITM10, FAM149B1, CBY2, SEC24C, PGAP2, ZNF395, CENPP, FERD3L, INPP5K, DEGS2, MAP4K1, HRH4, IFNL2, C2CD4A, TENT2, SPATA7, EXTL3, RHCE, DPCD, NPAS4, OR6C68, ACOT2, PSG11,
EHD4, UTS2, OR6B2, INHA, SLAMF9, MYOF, CLN6, OR1L3, PXN, ABLIM3, PSMB11, LGALS4, SPOCK2, TIMP2, OR7C2, CTDSP1, MMGT1, C12orf75, DGKI, PCDHA1, GSTM5, UBL4A, FKTN, OR51I1, TJP1,
FOXD2, SAMD7, KRTAP5-6, TUSC1, NELL1, FBXW9, STT3A, PTDSS1, P2RY6, GGN, WFDC5, HOXB1, PACSIN2, NAA80, DCTN1, LRFN1, LDHA, HS2ST1, SLC31A2, NRDC, TMC3, TRMT6, KRT33B, SAP130, DPP8,
TKTL2, PAK2, MR1, TEDC1, PATE1, SLC33A1, STRIP1, ELMO2, OR51F2, DOLK, ZNF20, EOLA1, LRRC26, HCST, ARF1, CD200, USF2, CCDC6, SULT2A1, GSC, KRT36, GHDC, BRMS1, HBD, PAQR4,
BRK1, CHCHD3, CLDN20, ZNF333, EGR2, POMGNT1, PIGC, SLC15A4, HSD17B6, SHOC2, TIGD3, DYRK2, PAPOLA, ZBTB34, SLC5A9, FXYD1, DNASE1L1, SERF2, PI4KB

Link: https://depmap.org/portal/cell_line/ACH-002523
